Organism: Homo sapiens
Source: miEAA, NPInter mature

microRNAs (43):
hsa-miR-1178-3p, hsa-miR-1180-3p, hsa-miR-1226-3p, hsa-miR-1229-3p, hsa-miR-1231, hsa-miR-1283, hsa-miR-1302, hsa-miR-1321, hsa-miR-136-3p, hsa-miR-149-3p, hsa-miR-15a-3p, hsa-miR-15b-3p, hsa-miR-16-1-3p, hsa-miR-181b-3p, hsa-miR-193b-3p, hsa-miR-195-3p, hsa-miR-296-3p, hsa-miR-3200-3p, hsa-miR-324-3p, hsa-miR-335-3p, hsa-miR-424-3p, hsa-miR-4262, hsa-miR-4268, hsa-miR-4270, hsa-miR-4291,
hsa-miR-4298, hsa-miR-433-3p, hsa-miR-483-3p, hsa-miR-495-3p, hsa-miR-497-3p, hsa-miR-506-3p, hsa-miR-523-3p, hsa-miR-532-3p, hsa-miR-572, hsa-miR-603, hsa-miR-608, hsa-miR-615-3p, hsa-miR-619-3p, hsa-miR-668-3p, hsa-miR-718, hsa-miR-767-3p, hsa-miR-875-3p, hsa-miR-922

microRNA set: MAPKAPK2
